Organism: Rattus norvegicus
Source: Gene Ontology annotations
Aspect: biological process
Evidence codes: ISO sequence orthology

Genes annotated directly (2):
- Lrp6 (LDL receptor related protein 6): acts upstream of or within, ISO
- Nr2e1 (nuclear receptor subfamily 2, group E, member 1): acts upstream of or within, ISO

Further genes annotated to more specific terms (89):
Emx1, Pax6, Scyl2, Rac3, Rapgef2, Zmiz1, Nhlh2, Dcx, Dlx1, Gbx2, Tox, Sema3e, Hes1, Uqcrq, Pou3f4, Hprt1, Sox2, Plxna1, Tfap2a, Celf1, Zfp335, Drd2, Wnt4, Tbr1, Sin3a,
Bloc1s2, Lhx5, Nkx2-1, Pex5, Fgf8, Nrp2, Fgfr1, Sema3a, Chd5, Dlx2, Disc1, Dct, Phlda1, Ophn1, Mettl14, Eomes, Shank3, Hes5, Zswim6, Slc4a10, Pafah1b1, Ubb, Lef1, Mettl3, Ndnf,
Arx, Otp, Gdpd5, Rhoa, Atp7a, Nfix, Gata2, Sox1, Atg7, Dclk2, Plxna3, Gnaq, Nrp1, Bmp2, Caps2, Csf1r, Aspm, Inhba, Ascl1, Bcl11b, C11h21orf91, Psen1, Fezf2, Foxg1, Tfap2c,
Cntn2, Gli3, Rac1, Drd1, Lhx6, Fgfr2, Id4, Lypd6, Fgf2, Kcnq2, Elavl4, Lhx8, Ogdh, Adat3

GO term: forebrain generation of neurons
The process in which nerve cells are generated in the forebrain. This includes the production of neuroblasts from and their differentiation into neurons.
Identifier: GO:0021872
Synonyms: generation of neurons in forebrain
Parent terms: is a generation of neurons; part of forebrain development
Child terms with annotated genes: forebrain radial glial cell differentiation (9); forebrain neuroblast division (5); forebrain neuron differentiation (79)
